# {5-fluoro-2-methyl-1-[4-(methylsulfinyl)benzylidene]-1h-inden-3-yl}acetic acid TTD 00011971

Organism: Homo sapiens
Source: Enrichr library DSigDB
Set type: genes related to a drug: targets, kinase assay hits, perturbation signatures and literature links
Resource: http://tanlab.ucdenver.edu/DSigDB/DSigDBv1.0/

Genes (12):
- AHR (aryl hydrocarbon receptor)
- AKR1B1 (aldo-keto reductase family 1 member B)
- CYP1A2 (cytochrome P450 family 1 subfamily A member 2)
- CYP2C19 (cytochrome P450 family 2 subfamily C member 19)
- CYP2C9 (cytochrome P450 family 2 subfamily C member 9)
- CYP2D6 (cytochrome P450 family 2 subfamily D member 6 (gene/pseudogene))
- CYP3A4 (cytochrome P450 family 3 subfamily A member 4)
- EHMT2 (euchromatic histone lysine methyltransferase 2)
- KDM4E (lysine demethylase 4E)
- NFE2L2 (NFE2 like bZIP transcription factor 2)
- RXRA (retinoid X receptor alpha)
- TDP1 (tyrosyl-DNA phosphodiesterase 1)
